# TTBK1 (tau tubulin kinase 1)

Organism: Homo sapiens
Source: KEA3, prePPI library
Content: binding partners predicted by PrePPI

Interacting proteins (255):
CLK2, WNK3, BIN1, MAP3K4, MAP3K3, TNNI3K, NLRP9, SRPK2, DYRK1A, TSSK3, LATS2, CDK15, SGK2, ILK, MAPK12, PRAG1, RPS6KA2, CLK3, CDK13, DAPK1, MAPK11, PRKCI, PPP1R13L, PHKG1, HEATR1,
PLK5, ESPNL, MAP3K7, EFS, CAMK1D, BLK, CSNK1E, RPS6KL1, PPP1R27, STK38, MATK, CAMK2G, ATM, PAK6-AS1, GRK2, BRSK2, SIK3, YWHAQ, BCAR1, VRK3, EGFR, SIK1, CSNK1G2, PAK4, CAMKK1,
AJAP1, TGFBR1, KIT, KSR1, MAP3K11, CSNK2A1, NEK9, AMHR2, GSG1L, PRKACB, KSR2, PRKCB, BMX, NTRK2, IRAK1, MAPK4, NKD2, MAP2K2, ACVR1C, SRMS, ASB18, TSSK6, PAK5, MAP2, LIMK1,
BMPR2, PRKACA, YWHAB, JAK3, HIPK4, MYLK3, RPS6KA3, CCND1, TSSK2, ANKK1, CSN1S1, MAP3K5, DDR1, SFN, ARHGEF4, PAK1, SPEG, SBK1, ULK4, CAMKK2, NYAP1, TEX14, ABL2, PKMYT1, CDK5R2,
DMRT1, MAP3K6, CDK1, MAPKAPK5, MAP3K8, PRKCG, STAT1, CHEK1, DYRK1B, SRPK1, TTBK2, MYLK, CIT, YWHAE, AKT1, OBSCN, TEC, GRK5, MYLK2, ERBB2, PTK7, PTEN, YWHAZ, FGFR2, CASKIN1,
PKN1, CHUK, INSRR, SBK2, BRSK1, PRKACG, ALK, CSNK1G1, STK32C, ERBB3, PLS3, GSK3B, CDK4, PHKG2, MAP3K14, KALRN, TAOK1, MYO3B, BAIAP2L2, SRC, PAK3, BCR, ERN2, TRAF2, GABARAPL2,
TRIB3, TNK1, AURKA, MAP3K9, GUCY2D, PTK6, DAPK2, ASB16, CDK5R1, BSN, CSNK1G3, LMTK1, NUAK2, GSK3A, EP300, MAPK6, MAP2K7, ADPRHL1, MINK1, PRKCA, MOS, ASB12, STK32B, PRKCQ, STK25,
MAPK15, CSNK1D, LATS1, CAMK1, EPHA1, MAGI2, ROR1, TRIB1, USH1G, MAP3K21, TNK2, TUBB, ESR1, EPHA10, PRKAR1B, PRKAA1, LTK, GUCY2F, DAPK3, PLK1, GRK1, DCLK2, CAMK2A, AMPH, CAMK2B,
PRKCZ, PRKD1, PDPK1, PLK2, WNK2, IKBKE, AKT2, CDC42BPG, ANKRD34C, PRDM12, AURKC, TSSK4, PNCK, NEK8, PTPN7, HCK, BRCA1, CDK9, RPS6KA5, HUNK, PRKCE, CDK18, JAK1, RET, CSNK1A1L,
EPHA8, STKLD1, PRKCD, MAP4K1, MAP3K10, RPS6KA1, YWHAG, ARHGEF16, FGFR4, PTPN5, TAOK2, MAST4, CSNK1A1, MAST1, STK11, CRKL, TSSK1B, MAP3K15, CDK2, TRIM28, CAMKV, MAST2, MAPKAPK2, NUP205, ARHGAP23,
PAK2, TRIM46, SGK3, SOCS1, CDK14
